HRH1/2 -> Vascular Motility
Homo sapiens, Enrichr library Elsevier Pathway Collection

Set type: genes taking part in a curated pathway
Resource: http://www.transgene.ru/disease-pathways/

Genes (13):
HRH1, CAMK2A, GNAS, NOS1, CACNA1C, MYL9, GNAQ, HRH2, MYLK, ITPR1, CACNA1B, NOS3, PLCB3
